Organism: Homo sapiens
Source: miEAA, NPInter precursor

microRNAs (2):
hsa-mir-122, hsa-mir-320a

microRNA set: RNF130
